microRNA set: HOXA2
Species: Homo sapiens
Database: miEAA, miRTarBase mature

microRNAs (1):
- hsa-miR-335-5p
